# all-trans-retinol 13,14-reductase activity

Organism: Bos taurus
Source: Gene Ontology annotations
Aspect: molecular function
Evidence codes: IBA biological aspect of ancestor; IEA electronic annotation

Catalysis of the reaction: all-trans-13,14-dihydroretinol + A = all-trans-retinol + AH(2). Note that this reaction has only been observed to occur in the opposite direction.

Genes annotated directly (1):
- RETSAT (retinol saturase): enables, IEA; IBA

Identifier: GO:0051786
Synonyms: (13,14)-all-trans-retinol saturase activity; all-trans-13,14-dihydroretinol:acceptor 13,14-oxidoreductase activity; all-trans-retinol:all-trans-13,14-dihydroretinol saturase activity
Parent terms: is a oxidoreductase activity, acting on the CH-CH group of donors
